# EW2 neuron

Organism: Drosophila melanogaster
Source: Alliance of Genome Resources curated wild-type expression

Serotonergic interneuron of embryonic/larval abdominal segments A1-A7. Its contralateral branch forms a complex pattern at the ventral border of the contralateral neuropil that extends along the lateral margins. Its ipsilateral branch seems to fasciculate with the respective neurite of the serotonergic abdominal medial neuron and follows a similar pathway, though extending a contralateral neurite about mid-level in the dorso-ventral and anterior-posterior axis. This neurite extends a short way anterior along a midline tract. It is born from the second-born ganglion mother cell of the 7-3 lineage (GMC 7-3b).

Genes expressed here (7):
- Ddc (Dopa decarboxylase): (embryonic stage 17, immunohistochemistry) PMID:12874131
- Kr (Kruppel): (embryonic stage 17, immunohistochemistry) PMID:15593370
- nub (nubbin): (embryonic stage 17, immunohistochemistry) PMID:9425141; (embryonic stage 17, immunohistochemistry) PMID:12874131
- eg (eagle): (embryonic stage 16, in situ reporter) PMID:9216994; (embryonic stage 16, in situ reporter) PMID:12874131; 6 more
- en (engrailed): (embryonic stage 17, immunohistochemistry) PMID:9425141
- ple (pale): (embryonic stage 17, immunohistochemistry) PMID:9425141
- zfh2 (Zn finger homeodomain 2): (embryonic stage 17, immunohistochemistry) PMID:9425141; (embryonic stage 17, immunohistochemistry) PMID:12874131; 3 more

Identifier: FBbt:00001584
Synonyms: larval serotonergic abdominal lateral neuron
Parent terms: is a larval EW neuron; is a larval serotonergic abdominal neuron
